Organism: Homo sapiens
Source: CellMarker 2.0
Tissue: Bone marrow
Condition: normal

Marker genes (5):
- LYZ (lysozyme): experiment (PMID 35260165)
- RETN (resistin): experiment (PMID 35260165)
- S100A8 (S100 calcium binding protein A8): experiment (PMID 35260165)
- S100A9 (S100 calcium binding protein A9): experiment (PMID 35260165)
- SIGLEC8 (sialic acid binding Ig like lectin 8): experiment (PMID 32814027)

Cell type: Eosinophil, Bone marrow
Cell Ontology: CL:0000771
Papers: Coexpression of CD71 and CD117 Identifies an Early Unipotent Neutrophil Progenitor Population in Human Bone Marrow. Immunity 2020 (PMID 32814027) | Hematopoietic differentiation is characterized by a transient peak of entropy at a single-cell level. BMC biology 2022 (PMID 35260165)
